# sarcoplasmic reticulum membrane

Organism: Mus musculus
Source: Gene Ontology annotations
Aspect: cellular component
Evidence codes: EXP inferred from experiment; IBA biological aspect of ancestor; IDA direct assay; IEA electronic annotation; ISO sequence orthology; ISS sequence or structural similarity

The lipid bilayer surrounding the sarcoplasmic reticulum.

Genes annotated directly (31):
- Asph (aspartate-beta-hydroxylase): located in, EXP PMID:8530521; IEA
- Atp2a1 (ATPase, Ca++ transporting, cardiac muscle, fast twitch 1): located in, IDA PMID:25640239; IDA PMID:26816378; IEA
- Atp2a2 (ATPase, Ca++ transporting, cardiac muscle, slow twitch 2): located in, EXP PMID:22355118; IEA; ISO
- Atp2a3 (ATPase, Ca++ transporting, ubiquitous): located in, ISS; IEA; ISO
- Cherp (calcium homeostasis endoplasmic reticulum protein): located in, ISO
- Dhrs7c (dehydrogenase/reductase 7C): located in, IDA (part of cell of skeletal muscle; part of skeletal muscle tissue) PMID:21995425; IDA PMID:21995425; IDA PMID:22143674; IDA PMID:27806939; 1 more
- Dmpk (dystrophia myotonica-protein kinase): located in, IDA PMID:15598648; IDA PMID:18729234; IEA
- Fkbp1a (FK506 binding protein 1a): is active in, IBA | located in, IDA PMID:14592808; ISS; IEA
- Fkbp1b (FK506 binding protein 1b): is active in, IBA | located in, IDA PMID:14592808; IDA PMID:16481613
- Hrc (histidine rich calcium binding protein): located in, IDA PMID:16600288
- Itpr2 (inositol 1,4,5-triphosphate receptor 2): located in, IEA; ISO
- Jph2 (junctophilin 2): located in, EXP PMID:10949023; IEA
- Klhl41 (kelch-like 41): is active in, IBA | located in, IDA PMID:24268659; IEA; ISO
- Mrln (myoregulin): located in, IDA PMID:25640239; IEA
- Nos1 (nitric oxide synthase 1, neuronal): located in, IDA (part of heart) PMID:19800018
- Nos1ap (nitric oxide synthase 1 (neuronal) adaptor protein): located in, IDA (part of heart) PMID:19800018
- Pln (phospholamban): located in, IDA PMID:26816378; ISS; IEA; ISO
- Reep5 (receptor accessory protein 5): located in, IDA PMID:32075961; IEA
- Rtn2 (reticulon 2 (Z-band associated protein)): located in, EXP PMID:19720795; IEA
- Ryr1 (ryanodine receptor 1, skeletal muscle): is active in, IBA | located in, IDA PMID:14592808; IDA PMID:18003898; EXP PMID:7621815; IEA; 1 more
- Ryr2 (ryanodine receptor 2, cardiac): is active in, IBA | located in, IDA PMID:14592808; IDA PMID:16481613; IEA; ISO
- Ryr3 (ryanodine receptor 3): is active in, IBA | located in, IDA PMID:14592808; EXP PMID:9582272; IEA
- Slc30a7 (solute carrier family 30 (zinc transporter), member 7): located in, ISS; ISO
- Sln (sarcolipin): located in, IDA PMID:26816378; IEA; ISO
- Srl (sarcalumenin): located in, ISS; IEA
- Stim1 (stromal interaction molecule 1): located in, ISS; ISO
- Strit1 (small transmembrane regulator of ion transport 1): located in, IDA PMID:26816378; IEA
- Tmem109 (transmembrane protein 109): located in, ISS; IEA
- Tmem38a (transmembrane protein 38A): is active in, IDA PMID:17611541; IBA | located in, ISS; IEA
- Tmem38b (transmembrane protein 38B): is active in, IBA
- Trdn (triadin): located in, EXP PMID:11707337; IEA; ISO

Genes annotated directly: located in, IEA (9):
Art1 Camk2b Camk2d Camk2g Casq1 Jph1 Jsrp1 Sri Syne2

Complexes and other annotated entities (1):
- Ryanodine 1 complex: located in, IDA PMID:18003898

Further genes annotated to more specific terms (1):
Akap6

Identifier: GO:0033017
Parent terms: is a endoplasmic reticulum membrane; is a bounding membrane of organelle; part of sarcoplasmic reticulum
Child terms with annotated genes: junctional sarcoplasmic reticulum membrane (5); ryanodine receptor complex (3); phospholamban complex (1)
